Compound: PD232711
Species: Homo sapiens
Database: Probes & Drugs

Targets (8):
- ALOX12 (arachidonate 12-lipoxygenase, 12S type): biochemical pActivity 4.75
- ALOX15 (arachidonate 15-lipoxygenase): biochemical pActivity 4.8
- FFP: biochemical pActivity 4.35
- HSD17B10 (hydroxysteroid 17-beta dehydrogenase 10): biochemical pActivity 5.25
- LEF: biochemical pActivity 5.6
- LMNA (lamin A/C): biochemical pActivity 5.4
- MAPT (microtubule associated protein tau): biochemical pActivity 4.42
- PKM (pyruvate kinase M1/2): biochemical pActivity 4.7
